Phenotype: response to nutrient
Species: Danio rerio
Database: ZFIN single-gene phenotypes, by affected structure or process
Description: Any process that results in a change in state or activity of a cell or an organism (in terms of movement, secretion, enzyme production, gene expression, etc.) as a result of a nutrient stimulus.
Identifier: GO:0007584
Synonyms: response to nutrients
Parent terms: is a response to nutrient levels; is a response to chemical
Aspect: biological process

Genes whose perturbation gives this phenotype (1):
- cox7a1 (cytochrome c oxidase subunit 7A1): (decreased process quality) cox7a1<brn6/brn6> ZDB-PUB-240505-3
